Organism: Xenopus tropicalis
Source: Alliance of Genome Resources disease annotations
Evidence codes: IEA electronic annotation

Associated genes (3):
- comt (catechol-O-methyltransferase): implicated via orthology, IEA based on COMT (Hsa)
- comt.2 (catechol-O-methyltransferase gene 2): implicated via orthology, IEA based on COMT (Hsa)
- LOC100135405 (uncharacterized LOC100135405): implicated via orthology, IEA based on COMT (Hsa)

Disease: intermittent explosive disorder
An impulse control disorder that involves the episodic inability to control violent impulses with a disproportionate degree of aggressiveness.
Identifier: DOID:12401
Synonyms: explosive personality disorder
Parent terms: is a impulse control disorder
